Organism: Homo sapiens
Source: miEAA, GO Annotations indirect mature

microRNAs (467):
hsa-miR-297, hsa-miR-3922-3p, hsa-miR-98-5p, hsa-miR-7977, hsa-miR-4725-3p, hsa-miR-567, hsa-miR-330-5p, hsa-miR-4728-5p, hsa-miR-6795-3p, hsa-miR-4644, hsa-miR-1294, hsa-miR-15b-5p, hsa-miR-5589-5p, hsa-miR-548c-3p, hsa-miR-27b-3p, hsa-miR-3680-3p, hsa-miR-4999-5p, hsa-miR-6739-5p, hsa-miR-326, hsa-miR-548aj-3p, hsa-let-7a-2-3p, hsa-miR-5586-3p, hsa-miR-5698, hsa-miR-3149, hsa-let-7b-5p,
hsa-miR-3692-3p, hsa-miR-6823-5p, hsa-miR-4271, hsa-miR-6734-3p, hsa-miR-1827, hsa-miR-6881-3p, hsa-miR-1253, hsa-miR-6858-3p, hsa-miR-302c-3p, hsa-miR-548l, hsa-miR-660-3p, hsa-miR-3177-5p, hsa-miR-575, hsa-miR-4443, hsa-miR-92a-3p, hsa-miR-4755-5p, hsa-miR-6715b-5p, hsa-miR-8485, hsa-miR-3153, hsa-miR-378h, hsa-miR-7155-5p, hsa-miR-17-5p, hsa-miR-6134, hsa-miR-203a-5p, hsa-miR-127-5p,
hsa-miR-3163, hsa-miR-5006-3p, hsa-miR-4777-3p, hsa-miR-448, hsa-miR-498-5p, hsa-let-7g-3p, hsa-miR-6768-3p, hsa-miR-6791-3p, hsa-miR-4667-5p, hsa-miR-145-5p, hsa-miR-6788-5p, hsa-miR-6780b-5p, hsa-miR-223-5p, hsa-miR-147a, hsa-miR-4723-5p, hsa-miR-324-3p, hsa-miR-1276, hsa-miR-6806-3p, hsa-miR-136-5p, hsa-miR-4524b-3p, hsa-miR-651-3p, hsa-miR-423-5p, hsa-miR-548d-3p, hsa-miR-338-5p, hsa-miR-616-5p,
hsa-miR-4635, hsa-miR-548bb-3p, hsa-miR-7162-3p, hsa-miR-361-3p, hsa-miR-93-5p, hsa-miR-4750-3p, hsa-miR-192-5p, hsa-miR-4649-3p, hsa-miR-664a-3p, hsa-miR-92a-2-5p, hsa-miR-3666, hsa-miR-3688-5p, hsa-miR-4703-5p, hsa-miR-30d-5p, hsa-miR-19a-3p, hsa-miR-5681a, hsa-miR-6826-3p, hsa-miR-6867-3p, hsa-miR-7151-3p, hsa-miR-5010-3p, hsa-miR-5582-5p, hsa-miR-3157-3p, hsa-miR-449b-3p, hsa-miR-3618, hsa-miR-202-3p,
hsa-miR-6793-3p, hsa-miR-206, hsa-miR-7852-3p, hsa-miR-4533, hsa-miR-7114-3p, hsa-miR-142-5p, hsa-miR-6731-5p, hsa-miR-203a-3p, hsa-miR-891a-3p, hsa-miR-628-3p, hsa-miR-16-2-3p, hsa-miR-367-3p, hsa-miR-378e, hsa-miR-4778-3p, hsa-miR-4303, hsa-miR-3678-3p, hsa-miR-6730-5p, hsa-miR-519c-3p, hsa-miR-221-3p, hsa-miR-124-3p, hsa-miR-20b-5p, hsa-miR-195-3p, hsa-miR-3942-5p, hsa-miR-7855-5p, hsa-miR-6770-5p,
hsa-miR-637, hsa-miR-583, hsa-miR-3923, hsa-miR-548au-3p, hsa-miR-499b-5p, hsa-miR-4696, hsa-miR-4306, hsa-miR-4728-3p, hsa-miR-6885-5p, hsa-miR-5692a, hsa-miR-30c-1-3p, hsa-miR-3176, hsa-miR-561-5p, hsa-miR-378f, hsa-miR-2110, hsa-miR-331-5p, hsa-miR-301b-3p, hsa-miR-6836-3p, hsa-miR-296-3p, hsa-miR-3941, hsa-miR-4307, hsa-miR-181a-2-3p, hsa-miR-6830-5p, hsa-miR-6506-5p, hsa-miR-301a-3p,
hsa-miR-365a-3p, hsa-miR-488-5p, hsa-miR-377-3p, hsa-miR-18b-5p, hsa-miR-3121-5p, hsa-miR-5690, hsa-miR-6887-3p, hsa-miR-625-5p, hsa-miR-6809-3p, hsa-miR-373-3p, hsa-miR-4768-3p, hsa-miR-876-3p, hsa-miR-19b-2-5p, hsa-miR-4422, hsa-miR-4650-5p, hsa-miR-10a-5p, hsa-miR-29b-3p, hsa-miR-4274, hsa-miR-511-3p, hsa-miR-3714, hsa-miR-548t-3p, hsa-miR-548j-3p, hsa-miR-874-3p, hsa-miR-26b-3p, hsa-miR-6887-5p,
hsa-miR-3606-5p, hsa-miR-340-5p, hsa-miR-4458, hsa-miR-5011-5p, hsa-miR-6818-5p, hsa-miR-203b-3p, hsa-miR-1234-3p, hsa-miR-633, hsa-miR-378a-3p, hsa-miR-1185-2-3p, hsa-miR-520d-5p, hsa-miR-205-5p, hsa-miR-2682-5p, hsa-miR-3160-5p, hsa-miR-2467-3p, hsa-miR-373-5p, hsa-miR-432-5p, hsa-miR-4643, hsa-miR-3173-3p, hsa-miR-222-3p, hsa-miR-4666a-3p, hsa-miR-6786-3p, hsa-miR-7111-5p, hsa-miR-34b-5p, hsa-miR-519a-3p,
hsa-miR-205-3p, hsa-miR-4652-3p, hsa-miR-1-3p, hsa-miR-20a-5p, hsa-miR-3190-3p, hsa-miR-507, hsa-miR-3928-5p, hsa-miR-509-3-5p, hsa-miR-4691-3p, hsa-miR-1185-1-3p, hsa-miR-2052, hsa-miR-4704-3p, hsa-miR-6878-5p, hsa-miR-4713-5p, hsa-miR-6795-5p, hsa-miR-5589-3p, hsa-miR-106a-5p, hsa-miR-3613-5p, hsa-miR-26b-5p, hsa-miR-204-5p, hsa-miR-8089, hsa-miR-378c, hsa-miR-449c-5p, hsa-miR-548am-3p, hsa-miR-1182,
hsa-miR-548n, hsa-miR-520h, hsa-miR-30c-5p, hsa-miR-142-3p, hsa-miR-186-5p, hsa-miR-93-3p, hsa-miR-509-5p, hsa-miR-589-3p, hsa-miR-552-3p, hsa-miR-548aq-3p, hsa-miR-4682, hsa-miR-3613-3p, hsa-miR-362-3p, hsa-miR-381-3p, hsa-miR-548e-5p, hsa-miR-4484, hsa-miR-4743-3p, hsa-miR-328-5p, hsa-miR-3202, hsa-miR-211-5p, hsa-miR-22-3p, hsa-miR-193b-3p, hsa-miR-4708-3p, hsa-miR-548h-3p, hsa-miR-214-3p,
hsa-miR-3668, hsa-miR-185-5p, hsa-miR-30c-2-3p, hsa-miR-106a-3p, hsa-miR-6807-5p, hsa-miR-190a-3p, hsa-miR-19a-5p, hsa-miR-363-3p, hsa-miR-548an, hsa-miR-6870-5p, hsa-miR-4665-5p, hsa-miR-557, hsa-miR-32-5p, hsa-miR-25-3p, hsa-miR-8060, hsa-miR-378b, hsa-miR-6871-5p, hsa-miR-8085, hsa-miR-3914, hsa-miR-155-5p, hsa-let-7e-5p, hsa-miR-4290, hsa-miR-371b-5p, hsa-miR-3185, hsa-miR-372-3p,
hsa-miR-520g-3p, hsa-let-7f-5p, hsa-miR-92b-3p, hsa-miR-8068, hsa-miR-30a-5p, hsa-miR-19b-1-5p, hsa-miR-6867-5p, hsa-miR-7154-5p, hsa-miR-1910-5p, hsa-miR-628-5p, hsa-miR-422a, hsa-miR-196a-3p, hsa-miR-497-3p, hsa-miR-1910-3p, hsa-miR-512-3p, hsa-miR-450b-5p, hsa-let-7d-5p, hsa-miR-23b-3p, hsa-miR-5089-5p, hsa-miR-1266-3p, hsa-miR-520d-3p, hsa-miR-623, hsa-miR-218-5p, hsa-miR-6768-5p, hsa-miR-454-5p,
hsa-miR-8077, hsa-miR-331-3p, hsa-miR-302e, hsa-miR-24-3p, hsa-miR-3664-3p, hsa-miR-765, hsa-miR-30b-5p, hsa-miR-378i, hsa-miR-18a-5p, hsa-miR-6512-5p, hsa-miR-1180-5p, hsa-miR-6854-5p, hsa-miR-524-5p, hsa-miR-320a-3p, hsa-miR-873-5p, hsa-miR-4500, hsa-miR-6504-3p, hsa-miR-548ap-3p, hsa-miR-144-3p, hsa-let-7a-5p, hsa-miR-454-3p, hsa-miR-30e-5p, hsa-miR-650, hsa-miR-18a-3p, hsa-miR-4524a-3p,
hsa-miR-6891-5p, hsa-miR-6507-5p, hsa-miR-101-3p, hsa-miR-302d-3p, hsa-miR-186-3p, hsa-miR-4438, hsa-miR-6733-5p, hsa-miR-488-3p, hsa-miR-548s, hsa-miR-1275, hsa-miR-4693-3p, hsa-miR-519d-3p, hsa-miR-2681-5p, hsa-miR-4418, hsa-miR-484, hsa-miR-6511a-5p, hsa-miR-4731-5p, hsa-miR-3924, hsa-miR-378d, hsa-miR-548x-3p, hsa-miR-4267, hsa-miR-4695-3p, hsa-miR-877-3p, hsa-miR-485-3p, hsa-miR-1224-3p,
hsa-miR-6829-3p, hsa-miR-4525, hsa-miR-4797-3p, hsa-miR-19b-3p, hsa-miR-130a-3p, hsa-miR-361-5p, hsa-miR-4784, hsa-miR-6073, hsa-miR-609, hsa-miR-4668-5p, hsa-miR-324-5p, hsa-miR-3190-5p, hsa-miR-603, hsa-miR-320d, hsa-miR-4671-3p, hsa-miR-5590-3p, hsa-miR-5193, hsa-miR-135b-3p, hsa-miR-5088-3p, hsa-miR-526b-3p, hsa-miR-23a-3p, hsa-miR-95-5p, hsa-miR-4700-5p, hsa-miR-150-5p, hsa-let-7g-5p,
hsa-miR-9-5p, hsa-miR-6749-3p, hsa-miR-3926, hsa-miR-619-5p, hsa-miR-4295, hsa-miR-548ac, hsa-miR-4729, hsa-miR-302b-3p, hsa-miR-4272, hsa-miR-607, hsa-miR-6868-3p, hsa-miR-3158-5p, hsa-miR-31-5p, hsa-miR-153-3p, hsa-miR-548aa, hsa-miR-4642, hsa-miR-3133, hsa-miR-130b-3p, hsa-miR-3148, hsa-miR-4755-3p, hsa-miR-26a-5p, hsa-miR-3925-3p, hsa-miR-3174, hsa-miR-548ae-3p, hsa-miR-6757-3p,
hsa-miR-1537-5p, hsa-miR-140-5p, hsa-let-7i-5p, hsa-miR-520b-3p, hsa-miR-3126-3p, hsa-miR-4326, hsa-miR-100-5p, hsa-let-7c-5p, hsa-miR-766-3p, hsa-miR-630, hsa-miR-6074, hsa-miR-7107-5p, hsa-miR-5010-5p, hsa-miR-4311, hsa-miR-4662a-5p, hsa-miR-106b-5p, hsa-miR-4718, hsa-miR-302a-3p, hsa-miR-4264, hsa-miR-3128, hsa-miR-7109-5p, hsa-miR-548ah-3p, hsa-miR-16-5p, hsa-miR-491-5p, hsa-miR-4709-3p,
hsa-miR-744-5p, hsa-miR-4325, hsa-miR-3129-3p, hsa-miR-5582-3p, hsa-miR-539-3p, hsa-miR-675-3p, hsa-miR-4676-5p, hsa-miR-6883-3p, hsa-miR-5583-5p, hsa-miR-7854-3p, hsa-miR-4269, hsa-miR-4668-3p, hsa-miR-129-5p, hsa-miR-3658, hsa-miR-2115-3p, hsa-miR-6778-3p, hsa-miR-140-3p, hsa-miR-1277-5p, hsa-miR-1266-5p, hsa-miR-3973, hsa-miR-4518, hsa-miR-7703, hsa-miR-921, hsa-miR-519b-3p, hsa-miR-3612,
hsa-miR-548z, hsa-miR-6780a-3p, hsa-miR-6726-3p, hsa-miR-335-5p, hsa-miR-629-3p, hsa-miR-520e-3p, hsa-miR-34a-5p, hsa-miR-3667-3p, hsa-miR-432-3p, hsa-miR-520c-3p, hsa-miR-335-3p, hsa-miR-7111-3p, hsa-miR-3150b-3p, hsa-miR-520a-3p, hsa-miR-1229-3p, hsa-miR-329-3p, hsa-miR-4312

microRNA set: intracellular estrogen receptor signaling pathway (GO:0030520)
